Organism: Homo sapiens
Source: Gene Ontology annotations
Aspect: biological process
Evidence codes: IBA biological aspect of ancestor; IDA direct assay; IEA electronic annotation; IMP mutant phenotype; ISS sequence or structural similarity; NAS non-traceable author statement; TAS traceable author statement

Genes annotated directly (30):
- ABL1 (ABL proto-oncogene 1, non-receptor tyrosine kinase): involved in, TAS PMID:10391249; TAS PMID:20841568
- BAX (BCL2 associated X, apoptosis regulator): involved in, IDA PMID:11912183; IBA
- BCL2L11 (BCL2 like 11): acts upstream of or within, IDA PMID:11546872 | involved in, IBA
- BIRC2 (baculoviral IAP repeat containing 2): involved in, NAS PMID:21458669
- BIRC3 (baculoviral IAP repeat containing 3): involved in, NAS PMID:21458669
- BRCA1 (BRCA1 DNA repair associated): acts upstream of or within, IDA PMID:14654789
- CASP2 (caspase 2): involved in, TAS PMID:18309324; IBA
- CASP9 (caspase 9): involved in, IMP PMID:15657060; IBA
- CHEK2 (checkpoint kinase 2): involved in, IDA PMID:12402044; IMP PMID:12717439; IMP PMID:18644861; IEA
- CIDEB (cell death inducing DFFA like effector b): involved in, TAS PMID:10619428
- CRIP1 (cysteine rich protein 1): involved in, IDA (happens during cellular response to UV-B) PMID:20415737; IBA
- E2F1 (E2F transcription factor 1): involved in, IMP PMID:12717439
- EPHA2 (EPH receptor A2): involved in, IDA (occurs in melanocyte) PMID:18339848
- FNIP2 (folliculin interacting protein 2): involved in, ISS; IEA
- HIC1 (HIC ZBTB transcriptional repressor 1): involved in, IDA PMID:16269335; IEA
- HTRA2 (HtrA serine peptidase 2): involved in, IMP (happens during response to UV-C) PMID:11602612
- IKBKE (inhibitor of nuclear factor kappa B kinase subunit epsilon): involved in, IMP PMID:20188669
- MOAP1 (modulator of apoptosis 1): involved in, IMP PMID:16199525
- MSH6 (mutS homolog 6): involved in, ISS
- PML (PML nuclear body scaffold): involved in, IDA PMID:12402044; IBA; IEA
- RIPK1 (receptor interacting serine/threonine kinase 1): involved in, NAS PMID:21458669
- SFN (stratifin): involved in, IDA PMID:11574543
- SIRT1 (sirtuin 1): involved in, IEA
- TNF (tumor necrosis factor): involved in, NAS PMID:21458669
- TNFRSF1A (TNF receptor superfamily member 1A): involved in, NAS PMID:21458669
- TOPORS (TOP1 binding arginine/serine rich protein, E3 ubiquitin ligase): involved in, IDA PMID:20188669; IEA
- TP73 (tumor protein p73): involved in, TAS PMID:10391251
- TRADD (TNFRSF1A associated via death domain): involved in, NAS PMID:21458669
- TRAF2 (TNF receptor associated factor 2): involved in, NAS PMID:21458669
- TRAF5 (TNF receptor associated factor 5): involved in, NAS PMID:21458669

Genes annotated directly: involved in, IBA (13):
BCL2L1 UACA BOK MCL1 BCL2L10 BCL2 BCL2A1 IER3 TNFRSF1B BAK1 ATM PRKDC BCL2L2

Complexes and other annotated entities (4):
- mTNF-TNR1A receptor-ligand core complex, BIRC2 variant: involved in, NAS PMID:21458669
- mTNF-TNR1A receptor-ligand core complex, BIRC3 variant: involved in, NAS PMID:21458669
- sTNF-TNR1A receptor-ligand core complex, BIRC2 variant: involved in, NAS PMID:21458669
- sTNF-TNR1A receptor-ligand core complex, BIRC3 variant: involved in, NAS PMID:21458669

Further genes annotated to more specific terms (19):
AEN, BAG6, BCL3, CDIP1, DDIT4, DYRK2, EP300, HIPK1, HIPK2, IFI16, PHLDA3, PPP2R5C, PYCARD, RPS27L, SNW1, TMEM109, TP53, TP63, USP28

GO term: intrinsic apoptotic signaling pathway in response to DNA damage
The series of molecular signals in which an intracellular signal is conveyed to trigger the apoptotic death of a cell. The pathway is induced by the detection of DNA damage, and ends when the execution phase of apoptosis is triggered.
Identifier: GO:0008630
Parent terms: is a DNA damage response; is a intrinsic apoptotic signaling pathway
Child terms with annotated genes: intrinsic apoptotic signaling pathway in response to DNA damage by p53 class mediator (22)
